Disease: X-linked intellectual developmental disorder 109
Species: Danio rerio
Database: Alliance of Genome Resources disease annotations
Description: A syndromic X-linked intellectual disability characterized by mildly to moderately impaired intellectual development associated with learning difficulties, communication deficits, attention problems, hyperactivity, and autistic behavior and that has material basis in disruption of the FMR2 gene (AFF2), either by expansion of a CCG repeat in the 5-prime untranslated region or by deletion.
Identifier: DOID:0080984
Synonyms: AFF2-related condition; fragile site on chromosome Xq28; fragile XE syndrome; FRAXE; FRAXE mental retardation syndrome; FRAXE syndrome
Parent terms: is a syndromic X-linked intellectual disability; is a X-linked recessive disease; is a fragile X syndrome
Evidence codes: IEA electronic annotation

Associated genes (1):
- aff2 (ALF transcription elongation factor 2): implicated via orthology, IEA based on AFF2 (Hsa)
